Organism: Homo sapiens
Source: GenCC gene-disease validity submissions

Genes (1):
- PLCB1 (phospholipase C beta 1): moderate (autosomal recessive, Ambry Genetics); strong (autosomal recessive, Labcorp Genetics (formerly Invitae)) PMID:20833646 PMID:22690784; strong (autosomal recessive, G2P) PMID:20833646; strong (autosomal recessive, PanelApp Australia) PMID:20833646 PMID:22690784

Disease: developmental and epileptic encephalopathy, 12
Identifier: MONDO:0013389
